Organism: Rattus norvegicus
Source: miEAA, KEGG mature

microRNAs (3):
rno-miR-133a-3p, rno-let-7d-5p, rno-miR-101a-3p

microRNA set: Tyrosine metabolism
